# Familial Persistent Stuttering 4

Organism: Rattus norvegicus
Source: Rat Genome Database disease ontology annotations
Evidence codes: ISO sequence orthology

Genes annotated directly (1):
- Armc3 (armadillo repeat containing 3): ISO from ClinVar PMID:25741868

Identifier: DOID:9008973
Synonyms: STUT4
Parent terms: is a stuttering
